# Hand1::Tcf3

Organism: Mus musculus (genes given as human orthologs)
Source: Harmonizome dataset JASPAR Predicted Mouse Transcription Factor Targets 2025
Set type: transcription factor
Association: target gene-transcription factor associations predicted using known transcription factor binding site motifs
Measurement: association by computational motif search

Genes (2500):
SYCP3, PRAMEF7, KRTAP4-5, SPIN2B, VN1R5, KRTAP4-3, ALYREF, CWC22, ZNF34, CDC5L, KRTAP10-11, PRL, KLK1, OR5P2, KRTAP4-1, MRGPRX1, ZNF429, KRTAP5-2, CSTA, SSX4B, EIF1AY, H2AL3, OR4C15, DEFA6, CYP3A5,
OR14C36, RNASE3, GZMB, OR8K3, SLC22A9, KRTAP5-11, OAS1, IL11RA, FPR2, TRIM5, CLDN34, OR8G5, KRTAP29-1, CD200R1, KLRC1, LILRB5, OR2AG2, SULT2A1, SERPINA3, OR5B3, MAGEA10, ZNF780A, KRTAP4-12, RBMY1D, LY6S,
RDH16, UGT1A7, FAM9B, OR2H1, SPOP, CYP2A7, SENP2, LOC107987479, IFNA7, TPSG1, CES2, FBXW12, TAS2R14, AADACL4, SIRPB1, IFT70B, MAGEB6, S100A9, ZNF233, ZNF845, SPATA31F1, H2BC13, CLEC4C, NPRL3, NLRP4,
CD209, TCEAL6, CYP4F8, PHF11, SLCO1A2, OR4K15, OR5AN1, KRT33A, OR6B3, LRRC37A2, HSD3B1, KLRB1, GAL3ST3, KRTAP13-3, OR4A16, PRSS2, TTR, OR5H15, CYP4F12, APOL3, AGTR1, PNKD, KHDC1L, NAT8, FASN,
LOC112694756, KRTAP16-1, SERPINB3, SERPINB9, PCARE, BCL11B, CD55, VN1R4, HSPB3, RPH3AL, H1-7, SERPINB1, AMZ1, H2AC4, UNC93A, PZP, OR8A1, RPL29, KCTD14, PXDN, AOC1, RNF7, ABCA13, SERPINB6, INMT,
POPDC3, TRIM6-TRIM34, LGALS3, TRIT1, SLC16A4, SLC6A12, OR7A17, CCT8L2, KCNJ10, ELOB, RWDD1, IRGM, SERPINA1, HSPA1B, VPREB1, CKS1B, PLSCR1, OR4S2, ARSA, TRIP6, SGPP2, CCL27, HSPB7, SMIM10L2B, ALPP,
PHYHD1, EPX, CS, TRAPPC3, GUCA2B, SEC14L2, OR51F1, SATL1, MYH11, FCGR2C, TAL2, SCD, KRTAP3-3, OR52R1, KRTAP27-1, UBQLNL, ZNF44, CCN4, ADAT3, ARHGAP23, CLEC10A, KRT6C, PGLYRP1, TRMU, GSTM1,
VHL, DHX34, DYNLT1, TAC4, OR56A3, RBBP8, PTGES2, AXL, RPP25, SLC38A1, OBP2B, COL5A1, CYP27B1, FBF1, DPY30, LY6G6F, SMIM38, LLGL1, CD1D, LCAT, IL1RN, SEMG2, MICA, CYP4F2, OR9I1,
REG1A, MOGAT1, SLCO1B1, BPNT1, OR4X2, SLFN11, NUTF2, RGL4, ORM2, GDF6, DSG1, CCDC60, PCBD1, ANG, C1S, IL36RN, NPR2, POTEA, NLRP3, MAVS, ACKR4, KICS2, TLR9, PRSS51, PLA2G2C,
NDUFB11, DGLUCY, TMEM156, CYSLTR1, RXRA, LEFTY1, CPT1B, CCL17, GRAMD1B, TAS2R10, SCO2, PPP4R3C, MED11, GLDN, AKR1B10, CCDC50, STK4, USP25, DCAF12L2, RORA, PM20D1, RP9, SYNGAP1, SND1, CCDC54,
OXCT1, OR4C11, CLCNKA, DNASE1L2, RBBP6, CTDSP2, SPNS1, CLCN5, OOEP, PLCH2, FGFRL1, GSTO2, ATG4A, NODAL, DPEP3, GAPDH, LNX1, UGT1A3, ACOT1, ARHGAP9, PRDM7, OR5M3, CDADC1, SUPT7L, GALNT18,
SLFN5, ENTHD1, MYO3A, HSPB2, TIMM29, NICN1, RBM25, FBXO34, CDCA7L, SENP7, KNSTRN, ABCC6, PRR18, PDPK1, ARB2A, OR10G2, TMT1A, SPRN, PRDX5, SPACA7, DLX4, SYCE1, CDH15, ZNF775, EPHA3,
LAGE3, MMP1, PARPBP, SOWAHB, CRIP2, OR51B6, SOAT1, NUP37, CD300LF, PRELID1, R3HDM4, TACR1, ZG16, BANP, IL24, TTC6, TEKT2, CYP4F22, RHOT1, GSTM3, FTL, CSF2RB, OR4C45, AP1G2, UCMA,
MAPK9, CTAG1B, CASR, PCDH9, GGT5, AMPD3, SCAF1, KCNMB3, CCL8, TSTD1, B4GALNT1, TMEM98, FSTL3, PCDHB5, SELENOT, GPR171, PRR29, SLC6A9, CHURC1, CASP7, PIGR, FUCA1, SYNGR2, KCNA6, ATF7IP,
SLC22A1, ZNF724, SHISAL2B, AMT, CLEC2D, GALR2, METAP2, GRK1, CCL28, OSBPL10, CHD6, ZBTB39, SNRPC, PPFIA3, LIPK, CDC42EP1, OR10AD1, POFUT2, BCL2A1, SLFN12L, DMTF1, TRIM72, TEX13B, DFFA, SLC22A13,
RHBDL2, BGLAP, PCDHGA11, KRT72, CPNE1, UGT3A2, CLCA4, CX3CR1, SLC35F6, H4C15, MIURF, TNP1, KPNA1, LIPE, ARLN, POF1B, TYRP1, CLEC5A, GSDMA, SELPLG, C1QTNF3, BIRC7, PSME2, RUNX1T1, NAA15,
MAP1LC3A, GAS6, ADRB3, SPIB, CCDC9B, CXXC5, LETM1, FSCN1, HEXA, SERPINA6, SLC6A20, USP19, ARMCX5-GPRASP2, SELENOP, TRIM50, LRRC30, ATP5MGL, GPRC6A, MATN2, MMP16, BTRC, XBP1, PTRH2, PPP1R15A, OR2Y1,
PLEKHA4, SH3TC2, GRAMD4, CER1, SLC22A5, NLRP9, PLEKHA6, DCT, OR3A1, LRIG1, GLIPR1L1, CDC42EP5, MYO15B, SLC11A1, EDA2R, ADAMTS17, TBX6, UNC5CL, SHANK2, MPZ, GPRIN1, REG1B, GPC3, UAP1L1, GALNT6,
ASS1, MRC1, QRFPR, PRR5, NKAIN1, CYP26B1, RNASEK, ZNF768, LONRF3, RPL3L, CCR7, BLM, DENND2B, SMIM18, SEC14L3, FOLH1, TPMT, XRN1, FRK, CFAP141, LRRC10, PTTG1IP, HRH4, TAS2R7, SYT12,
APOBEC3H, TRIM43B, NEK8, TLCD1, THEM6, MRPL24, CSMD3, NKAIN3, CHIA, DOLPP1, HGD, PTPRA, ZNF444, ABHD12B, SPINK9, DAPK2, TMEM109, MRPS26, CBR1, NAALAD2, MRPS34, SIRT2, GLYAT, CXXC1, PARP3,
CPXM1, GLMP, INTS3, CST9L, VBP1, CCR5, ANO9, TYROBP, SMIM30, PRR30, RIMBP2, COLEC10, CCDC47, GSTT4, GPR143, SLC35F4, MND1, PAGR1, CHMP2A, CMTM2, MAP4K5, LIPH, PATZ1, OR52E6, RAB34,
IGSF23, GARS1, ATP1A4, LITAF, FGF22, CAPRIN1, TASL, ADSL, TAF9, ADGRF4, PRPS2, SEMA5B, TGFBI, SOX10, HLA-DRA, CRYBA2, SH3BGRL, LAPTM4A, IGFBP4, OR7G2, NUDT11, CCDC33, USP50, GNAT1, USH1C,
CLDN4, CCR1, MKNK1, ALPK3, PLK5, TTLL7, MED12, FGF23, ELF5, SLCO4A1, CBFB, PKD2L1, FAM236B, COX19, TSPAN18, RTN2, OTOS, VPS13D, DCN, EDNRB, DUSP12, SNRPA1, KRT23, KNG1, IL1R1,
MSGN1, KIR2DL4, PANK2, PTH1R, MACROD1, MGA, VARS2, FUT7, ACADS, TREML4, GFPT2, GIMAP5, TP53RK, TMEM176A, NECAB1, SLC25A16, STAT4, MRPL13, ERP27, JPH3, LOXL2, ADAD2, TIRAP, CLDN14, TBC1D14,
SCP2D1, PPFIBP2, PTBP1, TMPRSS13, HMMR, EFR3B, ZNF324B, NPHP3, SYVN1, ST3GAL3, PPP1R2B, INSL3, BLOC1S1, RMDN1, HNRNPC, DUOX1, RHPN1, GAL3ST1, CMTM3, MAN2B1, GABARAP, NUDT9, UGT1A6, TMEM176B, ZNF12,
COX8C, PIRT, DND1, KIAA2013, LCK, XTBD1, PLP2, SLC28A2, MIB2, DEPDC5, BCDIN3D, ACOD1, ARTN, ITM2C, FBLN5, EGFL7, GPR161, CTU1, PES1, TGFB1I1, ANGPTL4, MPEG1, PITPNM1, ELAVL2, MAGEB5,
EPHA5, MAOB, TRIM27, NTSR2, NKX2-3, KLHDC7A, MACROH2A1, SMIM35, ELP5, LOC102724652, HM13, BPIFB3, LRRC43, CYP2J2, EFEMP2, STK32A, TSPEAR, OR5F1, LRP12, PLPPR3, UPK2, RASGEF1A, COCH, MICALL1, COL6A6,
CHURC1-FNTB, BTBD2, HLA-DQB2, SORBS3, N4BP2L1, CYTH2, SDR42E2, KLK6, LYPD6, BCAT1, DDIT4L, PELI3, BEND5, YIPF2, GFUS, SRPRA, SMIM40, ZFHX3, USP11, XK, MFSD11, CLIC3, USP30, LYPLA2, RNF138,
GJA10, RUNDC3A, CES3, PTCHD3, DUSP13B, RAB6A, MLYCD, ZGLP1, SPTBN2, KEL, AOC3, OR10A3, DDB1, MPRIP, PCDHA6, NUBPL, ROPN1, MIPEP, APOA1, CRISP2, CLDN9, IQCF1, LDB2, RAMAC, KRT32,
HSD11B1, KLK4, HS3ST5, MMP19, PNRC1, OR2W1, SACK1A, BHLHA9, GNPDA1, BLNK, TCERG1L, CPHXL, ITGA7, ACVR2B, CLCA2, TGM3, NLRP1, UXT, FAM229A, OR51L1, CCDC127, MNDA, MRTO4, UBR4, RHOC,
EMC1, TLDC2, CAPNS1, MCEMP1, GHSR, SAPCD2, SPEM2, DEFB132, UBL4A, RIC8B, UBE2D1, EPHX1, CES1, SNRNP35, DPH7, EMP2, TTF2, CEACAM21, DCLRE1A, VPS26A, PTX4, POLR2C, NHLRC2, FKBP7, F2RL3,
EDN1, ACAA1, IFNE, SPOCD1, SLC35A2, ITM2B, CD83, CX3CL1, C1QTNF6, F13A1, SEC16B, GDNF, CTBS, ALKBH5, DDX39A, TOP3B, SVIL, OR5V1, DPEP2, SAP30, ENDOG, HSD11B2, OR11H4, BOLA3, CNGB1,
ASAH1, STARD7, NOTCH1, TRPC5OS, ZNF747, DESI2, NAPSA, PRPS1L1, TRIM52, HIGD1B, NEK4, DNMT3B, NPFF, ETHE1, GNL2, ZNF575, LYZL6, CRACD, PGK2, ARHGEF19, ITGB5, TP53INP2, SPG11, ISCA1, CCM2,
TSPAN10, FANCA, TCTN2, SLCO6A1, ERC2, CZIB, INSL5, SWAP70, OR10G3, KDM4C, EFCAB14, DYNC1LI1, AURKC, SERHL2, TRIM33, CPED1, ZSCAN10, GHDC, SSC5D, TPSB2, ZNF385C, TTC33, ENGASE, TMEM120B, UCK1,
PLCB4, MASP1, PCM1, PHGDH, MPV17, OR52B4, DNMT3L, ZNF579, SLC33A2, TPGS1, CTAGE9, ACKR2, SQLE, FAM177A1, PROZ, KIF4A, MGMT, CARMIL2, SLC8A1, AIFM2, EIF4A3, TMEM270, TDP2, TCF7L1, SPSB2,
RBBP9, SOHLH1, IL18, MMP28, SULT1A4, NME7, CFB, PPT1, ANKLE2, PDGFRB, ANKRD2, FRA10AC1, TRIQK, KRT20, ITGA9, POLR3H, LIMS2, SUN1, OR56B4, RAMP3, JKAMP, FABP7, TMEM145, PHAF1, CADPS2,
DAW1, PRPH2, RNFT1, CCL20, CALML3, CARD9, GALP, PRDM1, MEP1B, PPIL2, LTB, FKBP8, DYNLT2B, GALNTL6, URAD, CNOT4, CD59, MECOM, AHSP, DSPP, SLC39A13, RHPN2, NPRL2, SSTR3, TTC39A,
ELOVL7, RNF227, POLR1D, MYO9B, HAUS8, LOX, LRRC73, POU2F3, ASTL, HTR1F, SPZ1, MBOAT2, DENND6B, TRPC4, SMARCAL1, IL1RAPL2, ERVFRD-1, TNFRSF1A, RABEP1, BMP10, SPIC, SEPTIN6, CPA4, TMEM107, SPINT1,
AMTN, ADAMTS15, SPAM1, CDSN, TACR2, TXNRD1, HPS1, PLAAT3, ITGA1, ISLR, RPS23, ACD, AGBL1, ISLR2, HOXB1, GPT, TMEM89, FHL5, IL5RA, ECSCR, GRXCR1, MEX3B, NAV1, SGO1, SMIM44,
XRCC1, MMAB, IMMP2L, TMEM131, TNFRSF21, CDHR2, RGS10, GNA14, CEACAM20, SLC9C1, SIRT4, ASB17, TGIF2LY, PNMA1, SAMD11, PYROXD2, EFCAB12, INCA1, PNLIP, TMED8, LCN2, HDAC2, PAQR3, TTLL8, PTGER4,
RAB9B, ENPP7, FA2H, TPRN, PIP5KL1, SAC3D1, OR2AT4, SLC36A3, KCNA7, SUPT5H, SMIM14, TRAK2, APBB1, STRADB, SLC35E4, KIF11, MICU1, CYBRD1, WHAMM, RTP2, STOML1, C1D, UBE2K, LRRC55, CFAP251,
SCNN1A, KRTCAP2, HOXB5, APEX1, UNC13B, KMT2D, VMA21, OSGEP, PM20D2, CNGA2, SNUPN, CAPN3, FZR1, DYNLT5, MCL1, ADAM12, ABLIM3, MAB21L2, HSD17B1, SLC29A1, RPL8, AARSD1, NDUFA12, MAEL, INIP,
PRTG, OR5K4, DDX42, PPP1R9B, QTRT1, ASPHD1, PIWIL2, SH2B2, CDC42BPG, TREX2, YIPF6, GASK1B, TYW2, PLTP, MRGPRG, SLC4A3, HPX, STT3A, SRRM2, FZD8, ANKRD31, TMEM81, PRC1, MS4A10, ETV3,
PTCHD4, SEC24C, EPS8L3, GGCX, SRSF3, SCN10A, NARS2, GMPS, CAPN8, VSIG8, LPIN1, NICOL1, FAIM2, CTSG, CLYBL, TMEM61, CDHR5, FHAD1, TBPL2, PLA2G4F, SPECC1, TIMM50, SYTL5, TRMT10B, PASD1,
NLRX1, GNG12, ARHGAP32, LRCH1, KRT26, ANKRD23, OR52A5, PEMT, FGD5, CAMKV, POMC, TNFRSF14, TMEM239, OR10AG1, NGEF, SLC1A5, SH2D2A, JCAD, STIMATE, TSNAX-DT, SAXO3, TTC23, HRCT1, FRAT1, ST6GAL1,
DUOX2, UNC79, DOC2A, ARFGEF2, DNAJC25, ABHD5, SLC7A8, GPR45, PRAP1, TSKS, IFT52, CD3D, LUZP2, PTCD1, OR51T1, HCST, AVPR2, AQR, CD300LB, PEX13, FOXA2, ARPC1B, NPPB, TRIM69, FARP1,
SCYL3, FHIP2B, BHMT, SERPINB7, CRYBA1, RNF122, DENND1C, GRIN3A, CYP1A2, TOB2, KCTD11, TRPM5, A1CF, FAM169A, LRG1, CRMP1, NME2, TNNT2, SLC11A2, LRMDA, SMIM46, DKK1, XIRP1, CCL21, TMEM108,
ALDH1L2, PDCD6, TMEM45B, SLC37A2, DAB2IP, TMEM72, NOD1, SLC6A4, SVEP1, SERTAD1, RAB11FIP3, TAF15, LAMA4, KCND2, PCNX1, PLPPR2, OR8G3, PTPMT1, SGSM3, TRPT1, CTRB1, TMED3, HAVCR1, RBMXL1, RND3,
MSLN, TGM5, INPP5J, NUDT22, SLC25A29, RNASE7, FAM181B, MMP25, OR4C16, ARHGEF15, YTHDC2, DZANK1, FAM217A, TMEM40, PGGHG, GJC2, PATL2, GLIPR2, NTF4, CAPZA1, SERPINA9, GP6, FYCO1, ZKSCAN4, KIF26B,
PGM2, GNB5, AP3S2, DCTPP1, MS4A6A, MYO1F, CTPS2, RASSF4, EVL, PDZD2, IRAK2, OR1A2, ANKRD24, VDAC2, OR2T5, RYK, CRNKL1, ERCC8, FAM20A, DCLK1, SV2A, OR6C74, OR51F2, DNAJB2, KCNK15,
WRN, SPATC1L, DEFB129, DHRS1, SMCO3, ZNF561, NOP9, TPCN2, CD151, ANKZF1, TRPV3, PDLIM7, ATG9A, CD207, CLDN7, SNX20, CDK4, UBXN1, MRPL37, OR52N2, TESC, SLC25A34, CLEC1A, CDPF1, PNO1,
CFAP44, NPHS1, SCT, NSD1, ANXA9, OR4E1, BSDC1, MEA1, MUSK, FTO, CHAMP1, QRICH1, MAPRE1, TBX5, DHCR7, STARD8, ANO7, PLAAT1, KRTAP11-1, DDI1, PYGO2, GFM2, NSA2, SNX31, TBC1D17,
DNAH17, MFSD6L, IL31, TNMD, CSTB, ACAD9, RHOD, LARP6, S100A3, TNFSF10, IZUMO2, HAPLN2, F8, SPATA25, GET3, ITGA4, MACROD2, DHRS11, UTS2B, FCF1, BDH1, PLA2G1B, WNT5A, CCDC136, BCAT2,
NUDCD3, AREL1, UGT1A1, THUMPD3, GGT6, UGT2A2, CENPA, TBX4, C1QTNF5, SETX, SEC62, DEPP1, GNMT, PTPN20, AP5Z1, ZCCHC12, ALKBH8, KCNN4, PRR23B, MEN1, MAT2B, SYNE1, POLE3, PLAU, MYO3B,
SUFU, FZD6, FADS2, CD84, SETD4, ITPRIPL2, DIRAS2, UCN2, LMO2, ZDHHC6, HEATR1, ELL, ARHGEF7, SLC5A8, RNF212, CD300LD, SLFN14, FPGS, FCER2, G6PC1, GBA1, CATSPERZ, GPR146, LLPH, ITGB4,
DYNLL1, BPI, OR7E24, ZGPAT, MMACHC, DNAH5, SLC25A21, PLCE1, RAD51, DNAH3, FBXL15, GNAL, SREBF1, DZIP1L, ADGB, CD300C, ADAM33, GJB5, COX7A1, TRABD, SLC25A5, TNNC2, FKBP5, ETFRF1, WNT3,
ARHGAP40, KRT36, TMEM247, CTSK, GATAD1, GPS1, ENTPD8, IGFALS, SPATA31A1, DHRS4L2, ALAD, SLC24A5, LAMP5, POU5F1, UCHL3, IL17B, HACD4, RTP3, C1R, WNT8A, ARSI, RNF11, HAAO, CYP26C1, COX6B2,
BEST2, RNF183, CSK, MCM3AP, LINGO3, RBIS, WASL-DT, COXFA4L2, PPP3CA, PRIMPOL, LHFPL5, KLHL2, RGS18, PMM2, DPT, GULP1, SPTBN5, TMEM186, PRRX2, OR2AP1, PTPN6, BAMBI, PBX2, CA13, ASCC2,
NAGK, EFNA2, NNT, TIAM2, SLC25A41, CASP3, TTC39C, AGMAT, SRSF2, PLCB1, PLCB3, SLC66A2, ARMH2, MOSMO, FAM149A, IP6K3, STIM2, CDK11A, PLBD1, GABRB3, AKIRIN2, MCIDAS, WBP2NL, GLMN, TTF1,
MEST, ECHDC2, STEAP3, SETSIP, SLC35B1, TRIM40, ACVRL1, MOGAT2, PER2, MDFIC, FMNL3, LECT2, DPP7, UBE2Q2, TEX26, PPP1R21, ALG2, SMIM12, PPIF, THBD, ALOXE3, CRHR1, DRD1, CPA2, AKNAD1,
PSMD2, HAMP, STAB2, DEFB118, NDC1, PIN4, TNFRSF10D, SDHA, ADAM21, NEUROG3, DUSP15, SCGB3A2, CPNE4, OR2A2, CDK7, OPN4, L3MBTL1, SRPK2, TEDDM1, GRAMD1A, CHMP5, PCDH15, VWA3B, F12, VNN1,
FATE1, MTO1, ZNF385B, NAP1L5, DLG1, CIB2, TMEM215, NPC1L1, OLFML2B, NRXN3, PKN1, METTL2B, TRPV5, OPRL1, PDZD9, ECEL1, ELMO2, FGF21, RGS9BP, CREBZF, PCBP3, C1QC, ACTL6A, STMN1, SLC17A4,
HOXA6, PPID, PCDHGA4, OR5D18, SAP130, TXNL4B, NBR1, GPD1, RBP3, POLR1B, DHX38, GOPC, PIPOX, CORO6, ZNF345, BRCA1, TTPA, TMEM219, ATP8A2, INPPL1, TMEM26, ZNF280D, DERA, HID1, FAM47E-STBD1,
ZNF446, TNFSF8, CC2D1A, CAPN1, MYORG, MINDY4, BRME1, LRRC24, LGALS12, CD27, ERH, SYNGR4, IL9R, CD244, HDAC4, CSPG4, CIB4, AGBL2, GMIP, ARL4D, GMPPB, MYLK, NUDT19, TNFSF12, LRRC2,
TNIP1, SLC15A3, AGTPBP1, CASP8, ARID3C, SNX22, AMHR2, NAA35, DUS2, IFNL2, TEDC1, SKIC8, SPRYD4, KLF8, TP53BP1, TCEA1, ZHX2, AKAP11, OR51Q1, CHRDL2, NSFL1C, ENG, NCCRP1, HIPK4, NUDCD2,
AFMID, RNF151, HSBP1, SOAT2, RPS2, POMGNT2, TOGARAM1, CBLIF, HOATZ, LOC124905743, PCDH20, KCNA4, RGS5, SLC38A6, VPS53, CAMTA2, EDN2, NCAPG, TMEM220, IQCB1, BMP5, BMP3, B3GNT4, MROH1, UBE2A,
NCF2, DEGS1, PON3, DNAJC3, TRMT5, ATP2B3, CAVIN2, TLCD3A, VEGFD, DCPH1, CCDC78, COPS3, NGF, MPZL2, ITPKC, EMC2, IL18R1, UNC45B, NEU3, RRAD, TMEM114, TRIR, TRARG1, SOS1, NRM,
CASP12, LRRC4B, FBXL5, ACAA2, LDAH, NXF2, TRIM42, AFAP1, TSSK3, SEMA4A, MSMB, PCSK2, CD247, FAT2, HSPA1L, HSD17B13, KRTAP13-2, TUBG2, MYSM1, HSD3B7, ACCS, NUP50, PI15, ZNF850, ZDHHC18,
TSGA10IP, RARS2, APOLD1, ORC3, PCLAF, SPACA9, ERLN, SLC36A2, AGAP1, SLC29A3, PRR9, DENND4B, CALCRL, PURG, TCN2, POLI, SLC25A23, SGCG, SP9, SERPINF2, OR10Q1, NEU4, OR10A2, ADGRG4, FILIP1L,
SLC16A13, SRMS, SCART1, DTD1, RPN1, LEAP2, CLDN12, KIAA0040, MISP3, TOGARAM2, RMND1, ALDH1B1, C8B, WFDC2, BPIFA1, SELENBP1, AREG, PARM1, RPL13A, ZNF668, TMEM9B, TMPRSS5, SPCS3, ITGA6, EVA1A,
RNF223, ASCL3, NTMT1, ARHGEF10, COQ10A, ZSCAN5B, TIMM22, L3MBTL2, SLC48A1, IGSF10, OR8B3, ALMS1, SLC35C1, ALDH3B2, ACBD7, CALML5, EPPK1, SPAG6, TARP, WDR33, CFAP68, CHCHD3, LYL1, WNT7B, DYTN,
MAPK8IP2, NUDCD1, NECAB2, OR4D10, ABCG5, OLFM3, ABHD16A, L1TD1, ACSL4, AHCY, HOXD13, UBXN10, ZNF180, AWAT1, PCDHA3, NGLY1, RAB10, EFHD2, PDE3B, BYSL, MED20, LHFPL7, HSPA12B, MRPS27, PLA2G2E,
ERICH6, PDP2, ARMC1, RAB9A, NMRAL1, TRIM54, NUDT18, SBNO2, ST3GAL1, COASY, UBAC2, CCL24, BPIFC, PARP9, GJA1, RNASEH1, ARPC2, FHL2, SLC51B, NCMAP, AMBP, NDUFB10, BLTP1, ZNF804A, FSCN3,
INHBC, PDZK1IP1, RBPJL, SMIM17, DNASE1L3, HIRA, VWA3A, TCEANC, BRD9, MRPL40, TMEM248, CHADL, TRIP13, GPR37L1, USP49, TAF7L, ELL2, CCDC30, TSC22D2, ACHE, IL15, CCDC154, TXNDC15, ERLIN2, ZNF436,
PCSK1N, POMT1, FCRL1, ERCC5, MMP12, AKIP1, CCT7, PDCD2L, PON1, TUBGCP3, CHCHD4, LPAR6, TMEM45A, CLPTM1L, TECTB, SECTM1, CBY2, RCOR2, RWDD3, CYP11A1, FPGT-TNNI3K, GPR61, TCP11X1, HEMGN, IL9,
L1CAM, EFCAB9, ZBBX, SOST, FRRS1, PPARA, PRKRIP1, LHX3, ESYT3, TSC1, KIAA0319, MRPL55, COL1A1, FBXO25, LAMA2, TENT4B, KRR1, ZBTB7A, TMEM203, HDAC7, PPP1R36, SURF6, RSPH3, PER1, SLC16A2,
IGLON5, KEAP1, DNAJC5, C1QTNF1, GATA3, CAPN9, YIPF3, CEND1, EPB41L3, FOXF2, SCUBE2, ACY1, RAD51AP2, SYN3, FUNDC2, SPINT2, FBXL12, CEP55, CALN1, SLC35G2, WEE1, PCDHA9, PEX2, CUL5, XKRX,
RCVRN, ACAP1, SELENOO, SLC60A2, GGA2, CHRNA5, CHMP1A, PREPL, CLPX, TNRC6A, CACNB3, ADAMTSL3, UBE2S, CCBE1, CISD3, LRFN3, HPRT1, ASB8, RTF2, CFAP91, TMEM37, CRABP2, DBX2, CAMK2N1, IQSEC2,
ZNF878, PGAP3, CCT8, AKR7L, CDY2A, DDX46, TRIM62, RIC1, ACTA2, SLC66A1, TLCD5, LRRC8C-DT, CTSF, MORN4, SERINC1, CNKSR1, CREB1, OR1D2, NDUFA2, PHKG2, NSMF, LRFN4, SLPI, SCRT1, PCDH11Y,
ARMC7, SLC25A2, ATG7, CYBC1, GREP1, IFI35, ZNF219, MPND, HIF3A, DUSP28, IL1RAP, BLVRA, TMEM86A, NEUROD6, DBNDD2, MAFF, CHRNB4, CABP4, TOR4A, ENPP2, KLHL31, METAP1D, BDKRB1, MYO5C, VMP1,
SYT4, PWP1, IGF2, IL11, TROAP, APOM, PRSS58, AMACR, ITIH5, DIO2, RTN4R, RPUSD3, OSBPL5, CDK5RAP1, TMEM190, NEURL3, ASDURF, GGA1, TMC5, OR8B8, UBAC1, PPIG, GPR119, ARPP19, OR11L1,
AAMDC, ABCG2, ATP6V0A4, MBOAT1, TRMT2B, PAQR5, STARD10, SHKBP1, ATP8B2, RDH11, ATP9B, PIGY, GNAI2, PIK3AP1, ARHGEF38, PPM1L, OR10X1, DOK4, PROC, CFAP73, LOC107985101, PLA2G5, FUOM, YY1AP1, GRK5,
ENDOU, ACBD3, ZKSCAN1, TICAM1, CHP2, NEDD4L, ZNF569, CDK18, SLC43A3, ZNF354B, SHISA2, GMFG, ERN2, CCPG1, CPNE2, IFT74, PTGES, ADCK5, ELF3, UPK3B, SERPINH1, ZMAT2, SLC22A12, ARFGAP3, LGALS7B,
TRIM63, TMCO6, TARM1, GPSM2, SLC1A3, MNMIP1, BCL11A, TMEM273, IL6ST-DT, SPMIP1, HAGH, ZNF598, UGDH, MZT2B, ITGBL1, OR5AC2, TRAF3IP3, CD38, OR5A2, PPP4R1, CIZ1, MYL3, MAP2K7, MPG, B3GNT6,
LGI4, MCM6, KRT25, CYP2E1, RFK, MBNL2, ZDHHC15, BBS2, FBXO27, ABCA9, DGCR6L, BZW1, CXCL10, AHCYL2, BUB1B-PAK6, CFP, OBSCN, WNT10B, KCNA2, EXD2, KCTD17, OR51S1, GLO1, UPF1, IL10,
HSD17B4, DOCK10, IL21R, LRRIQ3, ATAT1, CCL23, G0S2, AURKA, SMIM22, TBK1, MUC5AC, TANK, FOXO6, NTAN1, DNAH8, CSTF1, SRPRB, P4HB, ZFP36L1, EIF4G3, HENMT1, DTX3L, PRICKLE3, ADM, SLC6A5,
WEE2, RAB11A, FPGT, PRKCQ, TATDN2, CNTFR, MASP2, ANO2, CLDN19, TEPSIN, DRC11L, SLK, PLCD1, FERMT2, KCNA10, PDHX, FBXL22, IL19, THNSL1, CCL19, CCDC27, OLFML1, ENOX1, OGDH, POC1B-GALNT4,
IMPACT, ARL15, MECR, SAR1A, PTPN1, DDX50, KIF19, ADAMTS13, EMC9, ITIH4, MPP4, KRT77, COQ2, SH3RF3, LIPT2, PTAFR, HYAL4, LRRTM4, HIBCH, KLHL34, ATP13A3, CRAT, SMARCA1, RB1CC1, SEMA3B,
PPM1B, GPR139, SHPRH, CNIH4, ETFDH, LHFPL6, ITGAL, GHITM, CCNA2, BCL9, SIPA1L1, ERCC6, COL27A1, EPHA2, COPS2, TTC19, CLASRP, MRPS10, DXO, OR9A4, GABRE, TYK2, SEZ6L2, BIN3, WDR20,
PXK, FANCD2OS, LXN, TENM4, LARP1, ZNF106, HOMER2, ZNF507, CYB5R4, ZMAT4, OR5AL1, KLHL32, PLCXD3, GAPDHS, ZSWIM7, CREB3L3, BCKDHB, C5, PGRMC2, GPR83, CEP85, NSMCE4A, SEMA4F, MCFD2, ELFN1,
TASOR, WHR1, SIDT2, FOXN1, ETV3L, CYP27A1, ZNF428, TREH, MTPAP, RGS19, ZP4, DBX1, MAEA, PUM1, DCAF10, CENPF, SPAG8, KYNU, A1BG, VEZF1, SLC25A47, PDZD11, PPP1R11, TSG101, GOLGA3,
ECT2L, ZDHHC19, ZNF174, AMBN, GAS7, ICOSLG, ZNF250, GDF5, HNF1A, BATF3, OTUD1, VGLL4, GBP4, WASHC3, GRAMD2A, CATSPERH, GCNT4, TRIML1, BCLAF1, DENND2C, DENND2D, DPH5, PLAC9, FGF1, GADD45G,
GLTP, CCDC182, FAM209B, SPATA6, CALHM2, PRM3, NOX4, KIF21B, IKBKG, COL18A1, CCDC88B, SMARCE1, NGDN, CCDC28B, TK1, TFCP2L1, ZC2HC1B, DEF6, OR4X1, FBXL17, LRRIQ1, CCDC38, COPG1, CACNA1D, FAM3A,
OR5B12, KLF15, CDX1, TFPI, EID2, ATF7IP2, ACSL6, DHFR, CAPN7, YIPF5, TMEM35A, C1QTNF12, CFAP161, H2AB2, SMIM47, MPHOSPH6, TMEM256, CDIPT, ACOT13, PRSS33, AMH, TAAR8, GADD45B, AEBP1, OTUB2,
EHF, PLBD2, RFX5, CFAP36, APOD, PIK3C2B, PPFIBP1, SLX1A, RBM8A, MRGBP, OSER1, GNB3, OR14A2, KIF1C, RAMP2, DNHD1, IKZF1, CDK10, TUFT1, CC2D2A, CACNA1C, NRBF2, LMO1, NME4, WTIP,
CTRL, HRH3, GPR6, CDX4, POLR2L, FOXI2, VPS72, PINLYP, TSPAN4, BDKRB2, GORAB, SEPTIN14, RMC1, MSANTD5, TEX47, TMT1B, FBXL19, SYT6, KRT35, ADAP2, PIDD1, CLEC18C, NEDD8, IRGQ, DPM2,
UBE3A, NAF1, DNAH12, TM2D3, FAM174B, HCAR1, AK1, PIK3R6, DUOXA2, SLC34A3, FRMPD2, MLKL, TBXAS1, TAS2R42, CLN8, NABP2, SMCO1, CCNYL1, DNAAF2, GMPR2, ATP2A1, TBATA, SAXO6, HPGD, ANKRD34B,
VAMP8, CCT4, RNF41, FOXI1, HCCS, MATR3, SLC25A43, CCNB3, NTRK2, DPF2, GTF3C3, GPATCH1, TLR8, ZCCHC13, TUBB2A, GCSAM, OR2T7, SFTPA2, MAP3K21, PLPP4, SOFU1, MAJIN, CIROZ, SMIM39, PLAC8L1,
OR4A47, PPFIA4, AHI1, NUP155, CDHR4, HDAC8, AP4B1, RECK, LIN28A, ATXN10, NUTM2F, MRFAP1L1, ATP6V0D2, PDE10A, AMDHD1, GPRC5A, DNAH1, ABRA, DHTKD1, SGCB, CENPO, DCLRE1B, MYL9, BRICD5, CDKN1B,
ADAT1, ZSCAN22, SDCBP, RPP30, MEF2D, KCNJ6, JRKL, NANOS3, DYRK1B, SEMA6C, RBM10, PKNOX2, ACOT7, GLYCTK, GSTCD, PGF, GKN1, PLB1, ARHGAP18, IQCF6, MDC1, NUP42, QARS1, KARS1, REDIC1

Link: https://jaspar.elixir.no/matrix/MA0092.2
